Abnormality of dental color
Homo sapiens, DisGeNET, all sources

UMLS: C4023551
Class: Finding

Score 0.1 to 0.3 (11):
- AMBN (ameloblastin)
- HRAS (HRas proto-oncogene, GTPase)
- KRAS (KRas proto-oncogene, GTPase)
- MYO7A (myosin VIIA)
- NRAS (NRAS proto-oncogene, GTPase)
- NTRK1 (neurotrophic receptor tyrosine kinase 1)
- USH2A (usherin)
- WHRN (whirlin)
- CNNM4 (cyclin and CBS domain divalent metal cation transport mediator 4)
- PDZD7 (PDZ domain containing 7)
- ADGRV1 (adhesion G protein-coupled receptor V1)
